Organism: Gallus gallus
Source: Gene Ontology annotations
Aspect: molecular function
Evidence codes: IEA electronic annotation

Genes annotated directly (1):
- BDH2 (3-hydroxybutyrate dehydrogenase 2): enables, IEA

GO term: 4-oxoproline reductase activity
Catalysis of the reaction: 4-hydroxy-L-proline + NAD+ = 4-oxoproline + NADH + H+.
Identifier: GO:0016617
Synonyms: hydroxy-L-proline oxidase activity
Parent terms: is a oxidoreductase activity, acting on the CH-OH group of donors, NAD or NADP as acceptor
